spermatogenic failure 33
Homo sapiens, GenCC gene-disease validity submissions

Identifier: MONDO:0029147

Genes (1):
- CFAP251 (cilia and flagella associated protein 251): strong (autosomal recessive, Labcorp Genetics (formerly Invitae)) PMID:30122540 PMID:30122541
